# PD082053

Organism: Homo sapiens
Source: Probes & Drugs

Targets (5):
- AURKA (aurora kinase A): biochemical pActivity 5.49
- CHEK1 (checkpoint kinase 1): biochemical pActivity 8.1
- CHEK2 (checkpoint kinase 2): biochemical pActivity 5.55
- MARK3 (microtubule affinity regulating kinase 3): biochemical pActivity 5.82
- PRKCD (protein kinase C delta): biochemical pActivity 4.3
